Organism: Homo sapiens
Source: Harmonizome dataset DepMap CRISPR Gene Dependency
Set type: cell line
Association: gene-cell line associations by sensitivity of cell line to gene knockdown
Measurement: relative cell proliferation

Genes (265):
SEC11A, SPMIP4, B3GALT6, YIPF6, NIBAN2, SEC23A, SLC35B4, LPAR1, GLRX, PDIA3, SLC39A9, FBXO22, TM9SF2, SQSTM1, SLC51B, NDST1, EXOC3L1, PTP4A3, PHOSPHO1, THAP7, HS2ST1, CLIP3, SHMT2, ACSF2, SCRIB,
PYY, ELN, CCDC47, B4GALT7, DYNC1LI1, CCL28, AAAS, SPATC1, FGD1, AOC3, INO80C, DNAJC13, DNAJC24, RETREG3, TM9SF3, GANAB, LILRA4, TOP1MT, CHAD, PAK4, PYCR3, SURF4, MON2, PGP, ALG6,
MPHOSPH6, OR6B2, TRMT2A, MAPK14, BCAP31, P2RX2, B3GAT3, CCDC180, CYP11B1, CYTH3, ZC3H10, NUDCD2, PTPN1, CELA2A, SMIM24, VKORC1L1, EMC2, EXTL3, MOGS, PLEKHH3, ATAD5, FGFR1, TMEM147, DPH5, GUCA1B,
KIF22, GLS, DUSP29, EXT2, TBKBP1, E2F7, EMC6, DERL1, TIGD3, BICDL2, DNTTIP1, GFRA3, CNPY2, WDR4, FBXO10, NFE2L2, RBFA, FBXO42, PGAM2, ZC3H3, ALG8, PDK2, FCHO2, ZNF623, ODR4,
RAB5C, TRAT1, C16orf90, SERGEF, TMEM165, CRK, ZNF697, PPP4R1, COG5, ESCO2, PSME1, DPEP3, SPOCK2, CCDC51, CES2, PGLS, ABCB9, IKZF4, ATP7B, PAPPA2, CCL26, LCE3C, GOLT1B, DPH6, SFTPA1,
PCYOX1, USP1, DPH2, MTRR, SPRING1, G6PD, SLC10A7, TIGD5, TNRC18, UBB, ERGIC3, PRDX1, RAD52, SEL1L, C19orf25, KBTBD13, PRSS22, SIRT4, ZNF239, SAR1A, TEAD1, SLC33A1, SLC16A8, CEP250, SMOX,
RETSAT, CTRL, RNF38, SLC25A25, XYLT2, PMM2, UGP2, CCDC88A, YBX2, TRIO, MAP3K4, GAN, CNOT11, C16orf86, MBL2, TMPO, PLSCR3, SLC7A1, TPCN1, SPINK2, TRIR, JUN, CHMP1A, UFSP2, EEF1E1,
ZNF236, LYPD4, BCAR3, ACACA, STT3A, PAN2, UVRAG, CNOT10, SMPD4, CCDC6, DPH1, SLC35B2, IBA57, OR2J2, SLC4A11, ADAT2, CAPG, PIH1D1, CCNE2, IQGAP1, TAPT1, ELMO2, PAXIP1, SLC22A17, CNOT12,
ZNF526, H4C9, ZNF674, GADD45GIP1, LCE1B, SAMD10, FRS2, SFTPD, MMGT1, EXT1, GPR135, ZCWPW1, RIPK3, UBXN1, PGM3, RAX2, NHLH2, PTDSS1, TSLIG3B, MGAT1, C18ORF21, FLYWCH2, ADPRHL1, CYB5B, MRPS17,
RPIA, SNX4, PDE11A, NUP35, OR10G2, VPS4A, TRMT61A, DLX3, ZNF600, EPSTI1, SREBF1, OR12D3, IGF1R, HSD17B12, DND1, LEMD2, EMC8, VPS26A, MIPEP, GGNBP2, HRH3, ARHGAP29, CPQ, MSL1, FNDC8,
CIB1, IER3IP1, LRRC37B, SELENOP, FBXL20, SLC7A5, TGFBRAP1, PRR30, MMACHC, ISCA1, MRPS33, PDE6G, RAMP2, ASB16, HSPA2

Gene set: ONE58
Pleural Mesothelioma, Epithelioid Type cell line (Cancer Dependency Map)
Link: https://depmap.org/portal/cell_line/ACH-001992
